HOXD13 (homeobox D13)
Homo sapiens, ChEA3 tissue library, all tissues

Content: genes co-expressed with the factor in samples of this tissue

Co-expressed genes (300):
FOXC1, ZNF703, HOXA11, ZNF503, HOXD10, HMX1, RP6-24A23.6, HOXD11, CDKN2A, GAL, HOXC4, UBE2M, SAMD11, RPS8, HOXD9, CDT1, MAZ, RAC3, TBX1, AMOT, MNX1, CSNK1E, IRS4, TMEM233, NT5DC2,
HES4, ZMYND19, ZNF282, ZNF768, C1QBP, RPSAP50, SF3A2, PARP1, AC009336.19, ATAD3A, UBE2S, RNF40, RANBP1, H1-10, RPS2, NAA10, NME2, ALYREF, SENP3, IRF2BP1, HEY1, KHSRP, CDC25A, BCOR, SETD1A,
NKX2-5, HOXA5, KRT18P33, ISL2, SRM, AC009299.5, FBRSL1, RPS7P13, H2AX, TCOF1, ZNF598, CHCHD10, KIF7, LINC02693, MEPCE, UTS2R, RRP1B, GEMIN4, PRDM13, SNRPA, CTU1, ADRA2C, MRPL12, ADAT3, ADCK2,
HOXB9, ENTREP3, RPS2P5, NT5C3B, FBXL19, PSMG1, NKX2-4, RPS4X, HOXD4, PRELID1, ESX1, WDR77, SMC1A, CHERP, MTA1, COMTD1, URB2, SSRP1, PRCC, AC073135.3, HASPIN, HOXC11, ZNF777, CDK16, SESN2,
NRARP, SNRPB, PTBP1, FOXD1, PIP5K1A, BRD2, YBX1, RPS7, GSC, HOXB6, NELFB, RPS17, ZNF580, FOXF2, NLE1, MTARC2, SIX1, RPL36A, E2F1, DHFR, MDC1, HOXC13, FAM89A, RP11-452G18.2, EIF5A,
SPINDOC, ATP6V0C, INO80E, HOXA9, KRT18P3, CCT3, RPL36A-HNRNPH2, EEF2, HOXA10, MCM2, RCC1, MRPS2, LRFN1, SERBP1, SCARF2, SF3A1, MRPS34, PIN4, PDCD5, PHB1, LRP3, STUB1, PUSL1, NDUFB10, NPAS1,
LMNB2, HNRNPUL1, SCML1, UBQLN4, UBA2, TOMM20, FZD9, KB-1247B1.1, GAS1, NUP205, MYBL2, POP7, RPS10, RPS28P7, LOC102724560, FBL, DLX2, PES1, BARX1, NOC2LP2, TOMM40, TFDP1, MRPL37, CCDC86, MCM7,
PRPF8, TRAP1, TICRR, IRAK1, CDKN2C, MBD3, EXOSC3P1, MYBBP1A, SLC25A10, ICMT, DUS1L, AL589743.1, U2AF2, RPS15, COX5A, KRT40, GADD45GIP1, NOP14, RNPS1, YBX3, CBX2, TAF5L, EXO1, TMUB1, RPL27,
EMD, ESPL1, HNRNPAB, HCFC1, FAM50A, RNF187, MCAT, PRPF19, PRPS1, PRR14, CCT4, GJD3, RPL4, PA2G4, PRC1, PKN3, CTB-50L17.10, KLHL15, GATC, HOXD3, RPL7A, CBX4, TWNK, TMEM250, STK11,
MZT1, ALKAL1, FKBP4, WDR5, CCNQ, PPP5C, UQCRFS1, ATF4, RP11-603B24.2, IPO4, CCT7, THOP1, DVL1, RBM42, RPL29, TRIM28, CENPV, RPUSD1, PHB2, ADRA1D, GTF3C1, SRCAP, AURKAIP1, HOXA4, POLR2A,
NUP153, DIPK1B, ALK, ILF3, ZDHHC8, PKMYT1, STRN4, ARC, NOP2, MRPL4, RRP1, HNRNPL, HEBP2, FXR2, COCH, PPP1R10, SLFN11, HOXD8, TLX3, POM121, PELP1, WDR18, PHOX2A, MIF, DDX54,
PRDM6, FKBPL, SLC25A5P7, RPL18, EIF1AX, PPAN, ANP32B, BTF3, EPHA6, ENTR1, PYCR2, ECI1, TRIP13, PWP2, MTHFS, PPP1R14B, POLE, NR2F6, CDC34, POLR2E, DHX30, RPS13P2, CKB, SIGMAR1, DNPH1
